Set: Negative Regulation of Intrinsic Apoptotic Signaling Pathway by P53 Class Mediator (GO:1902254)
Species: Homo sapiens
Database: Enrichr library GO Biological Process 2026
Set type: genes annotated to a Gene Ontology biological process
Resource: http://www.geneontology.org/

Genes (19):
- ARMC10 (armadillo repeat containing 10)
- BCL2 (BCL2 apoptosis regulator)
- BCL2L12 (BCL2 like 12)
- CD44 (CD44 molecule (IN blood group))
- CD74 (CD74 molecule)
- ING2 (inhibitor of growth family member 2)
- KDM1A (lysine demethylase 1A)
- MARCHF7 (membrane associated ring-CH-type finger 7)
- MDM2 (MDM2 proto-oncogene)
- MIF (macrophage migration inhibitory factor)
- MUC1 (mucin 1, cell surface associated)
- PPEF1 (protein phosphatase with EF-hand domain 1)
- PRKN (parkin RBR E3 ubiquitin protein ligase)
- PTTG1IP (PTTG1 interacting protein)
- SIRT1 (sirtuin 1)
- TAF9 (TATA-box binding protein associated factor 9)
- TAF9B (TATA-box binding protein associated factor 9b)
- TRIAP1 (TP53 regulated inhibitor of apoptosis 1)
- ZNF385A (zinc finger protein 385A)
